Organism: Homo sapiens
Source: Gene Ontology annotations
Aspect: molecular function
Evidence codes: EXP inferred from experiment; IBA biological aspect of ancestor; IEA electronic annotation; ISS sequence or structural similarity

Genes annotated directly (1):
- CAD: enables, EXP PMID:24332717; IEA; ISS; IBA

GO term: aspartate carbamoyltransferase activity
Catalysis of the reaction: L-aspartate + carbamoyl phosphate = N-carbamoyl-L-aspartate + H+ + phosphate.
Identifier: GO:0004070
Parent terms: is a carboxyl- or carbamoyltransferase activity
